Organism: Homo sapiens
Source: Gene Ontology annotations
Aspect: molecular function
Evidence codes: IEA electronic annotation

Genes annotated directly (2):
- RAPSN (receptor associated protein of the synapse): enables, IEA
- GIT1 (GIT ArfGAP 1): enables, IEA

Further genes annotated to more specific terms (7):
- TANC2 (tetratricopeptide repeat, ankyrin repeat and coiled-coil containing 2)
- DLG1 (discs large MAGUK scaffold protein 1)
- DLG4 (discs large MAGUK scaffold protein 4)
- DLG2 (discs large MAGUK scaffold protein 2)
- DLG3 (discs large MAGUK scaffold protein 3)
- SHANK1 (SH3 and multiple ankyrin repeat domains 1)
- PPFIA2 (PPFI scaffold protein A2)

GO term: structural constituent of postsynaptic specialization
The action of a molecule that contributes to the structural integrity of a postsynaptic specialization.
Identifier: GO:0098879
Parent terms: is a structural constituent of postsynapse
Child terms with annotated genes: structural constituent of postsynaptic density (7)
